# MAP4K4 (mitogen-activated protein kinase kinase kinase kinase 4)

Organism: Homo sapiens
Source: KEA3, mentha library
Content: binding partners from mentha

Interacting proteins (46):
- ATG14 (autophagy related 14)
- BRCA1 (BRCA1 DNA repair associated)
- CDK12 (cyclin dependent kinase 12)
- CEP152 (centrosomal protein 152)
- CNOT11 (CCR4-NOT transcription complex subunit 11)
- CNTRL (centriolin)
- FGFR1OP2 (FGFR1 oncogene partner 2)
- GBP3 (guanylate binding protein 3)
- GRK5 (G protein-coupled receptor kinase 5)
- H2BC21 (H2B clustered histone 21)
- HEPACAM2 (HEPACAM family member 2)
- HSP90AA1 (heat shock protein 90 alpha family class A member 1)
- HSP90AB1 (heat shock protein 90 alpha family class B member 1)
- ITGB1 (integrin subunit beta 1)
- JUN (Jun proto-oncogene, AP-1 transcription factor subunit)
- KIF26B (kinesin family member 26B)
- KIF5A (kinesin family member 5A)
- LTBR (lymphotoxin beta receptor)
- MANSC1 (MANSC domain containing 1)
- MAP3K1 (mitogen-activated protein kinase kinase kinase 1)
- MDM2 (MDM2 proto-oncogene)
- MINK1 (misshapen like kinase 1)
- MOB1B (MOB kinase activator 1B)
- NANOS2 (nanos C2HC-type zinc finger 2)
- NCK1 (NCK adaptor protein 1)
- NCK2 (NCK adaptor protein 2)
- NME7 (NME/NM23 family member 7)
- NTRK1 (neurotrophic receptor tyrosine kinase 1)
- OBSL1 (obscurin like cytoskeletal adaptor 1)
- PAXIP1 (PAX interacting protein 1)
- PPARG (peroxisome proliferator activated receptor gamma)
- PPP1CA (protein phosphatase 1 catalytic subunit alpha)
- PPP1CC (protein phosphatase 1 catalytic subunit gamma)
- PPP2CB (protein phosphatase 2 catalytic subunit beta)
- PRKCE (protein kinase C epsilon)
- PTGER3 (prostaglandin E receptor 3)
- RAP2C (RAP2C, member of RAS oncogene family)
- RASA1 (RAS p21 protein activator 1)
- RNH1 (ribonuclease/angiogenin inhibitor 1)
- SLC9A1 (solute carrier family 9 member A1)
- STRN (striatin)
- STRN3 (striatin 3)
- TBPL2 (TATA-box binding protein like 2)
- TEX264 (testis expressed 264, ER-phagy receptor)
- TMEM17 (transmembrane protein 17)
- ZRANB1 (zinc finger RANBP2-type containing 1)
